Organism: Homo sapiens
Source: Orphanet rare diseases and associated genes

Associated genes (11):
- BCS1L (BCS1 ubiquinol-cytochrome c reductase complex chaperone): disease-causing germline mutation(s), PMID:17403714 PMID:19162478 PMID:25914718
- CYC1 (cytochrome c1): disease-causing germline mutation(s), PMID:23910460 PMID:25914718
- LYRM7 (LYR motif containing 7): disease-causing germline mutation(s), PMID:24014394 PMID:25914718
- MT-CYB (mitochondrially encoded cytochrome b): disease-causing germline mutation(s), PMID:20862300 PMID:25914718
- TTC19 (tetratricopeptide repeat domain 19): disease-causing germline mutation(s), PMID:21278747 PMID:25914718
- UQCC2 (ubiquinol-cytochrome c reductase complex assembly factor 2): disease-causing germline mutation(s), PMID:24385928 PMID:25914718
- UQCC3 (ubiquinol-cytochrome c reductase complex assembly factor 3): disease-causing germline mutation(s), PMID:25008109 PMID:25914718
- UQCRB (ubiquinol-cytochrome c reductase binding protein): disease-causing germline mutation(s), PMID:12709789 PMID:25914718
- UQCRC2 (ubiquinol-cytochrome c reductase core protein 2): disease-causing germline mutation(s), PMID:23281071 PMID:25914718
- UQCRFS1 (ubiquinol-cytochrome c reductase, Rieske iron-sulfur polypeptide 1): disease-causing germline mutation(s), PMID:32001716
- UQCRQ (ubiquinol-cytochrome c reductase complex III subunit VII): disease-causing germline mutation(s), PMID:18439546 PMID:25914718

Disease: Isolated complex III deficiency
Isolated complex III deficiency is a rare, genetic, mitochondrial oxidative phosphorylation disorder characterized by a wide spectrum of clinical manifestations ranging from isolated myopathy or transient hepatopathy to severe multisystem disorder (that may include hypotonia, failure to thrive, psychomotor delay, cardiomyopathy, encephalopathy, renal tubulopathy, hearing impairment, lactic acidosis, hypoglycemia and other signs and symptoms).
Identifier: ORPHA:1460
Parent terms: is a Isolated oxidative phosphorylation complex disorder; is a Neurometabolic disease; is a Rare syndromic intellectual disability without multiple congenital anomalies/dysmorphic syndrome
